VPS29
Homo sapiens, Enrichr library huMAP

Set type: proteins that physically interact with the named protein or belong to its complex
Resource: http://proteincomplexes.org/

Genes (10):
- TBC1D5 (TBC1 domain family member 5)
- SNX1 (sorting nexin 1)
- COMMD10 (COMM domain containing 10)
- COMMD5 (COMM domain containing 5)
- COMMD9 (COMM domain containing 9)
- COMMD4 (COMM domain containing 4)
- SNX2 (sorting nexin 2)
- COMMD3 (COMM domain containing 3)
- VPS26B (VPS26 retromer complex component B)
- COMMD2 (COMM domain containing 2)
